Organism: Caenorhabditis elegans
Source: WormBase anatomy annotations

Genes expressed here (1):
- egl-46 (Transcription factor egl-46): WBPaper00044057

Structure: QL.paa nucleus
nucleus of pedigree QL.paa
Identifier: WBbt:0002627
Parent terms: is a nucleus; is a Nucleus; part of PVM
